Prostaglandin G/H synthase 1 (COX-1)
Therapeutic Target Database, successful target

Gene: PTGS1
Synonyms: Prostaglandin-endoperoxide synthase 1; Prostaglandin H2 synthase 1; PHS 1; PGHS-1; PGH synthase 1; Cyclooxygenase-1; COX1; COX-1
Class: Paired donor oxygen oxidoreductase
EC number: EC 1.14.99.1
Function: Converts arachidonate to prostaglandin H2 (PGH2), a committed step in prostanoid synthesis. Involved in the constitutive production of prostanoids in particular in the stomach and platelets. In gastric epithelial cells, it is a key step in the generation of prostaglandins, such as prostaglandin E2 (PGE2), which plays an important role in cytoprotection. In platelets, it is involved in the generation of thromboxane A2 (TXA2), which promotes platelet activation and aggregation, vasoconstriction and proliferation of vascular smooth muscle cells.

Drugs by highest clinical status
Approved: Piroxicam (modulator); Suprofen (inhibitor); Balsalazide (inhibitor); Mesalazine (inhibitor); Gamma-Homolinolenic acid (inhibitor); Bromfenac (inhibitor); Salsalate (inhibitor); FENBUFEN (inhibitor); Naproxen (inhibitor); Meclofenamate Sodium (modulator); Eicosapentaenoic acid/docosa-hexaenoic acid (inhibitor); Aminosalicylic Acid (modulator); Flufenamic Acid (inhibitor); Salicyclic acid (inhibitor)
Phase 4: IMRECOXIB (inhibitor)
Preregistration: (S)-FLURBIPROFEN (inhibitor)
Phase 3: ThermoProfen (inhibitor); Resveratrol (modulator); Curcumin (inhibitor)
Phase 1/2: EXO-230 (agonist); EPICATECHIN (inhibitor)
Patented: Carbamate derivative 2 (inhibitor)
Withdrawn from market: Metamizole (inhibitor); Phenacetin (inhibitor); INDOPROFEN (inhibitor)
Discontinued in Phase 2: CRx-401 (inhibitor); TEBUFELONE (inhibitor); R-ketoprofen (inhibitor)
Terminated: ATLIPROFEN METHYL ESTER (modulator); SC-58451 (inhibitor)
Investigative: Acetic acid 2-hex-2-ynylsulfanyl-phenyl ester (inhibitor); 4-(5-(4-Hydroxyphenyl)isothiazol-4-yl)phenol (inhibitor); 5-(4-Chlorophenyl)-4-p-tolyl-3H-1,2-dithiol-3-one (inhibitor); Acetic acid 2-heptylselanyl-phenyl ester (inhibitor); TRL-382 (inhibitor); 2-(3'-Ethylsulfanyl-biphenyl-4-yl)-propionic acid (inhibitor); IODOINDOMETHACIN (inhibitor); (3-Chloro-4-Propoxy-Phenyl)-Acetic Acid (inhibitor); 4,5-Bis(4-methoxyphenyl)-3H-1,2-dithiole-3-thione (inhibitor); Acetic acid 2-hept-2-ynylsulfanyl-phenyl ester (inhibitor); DEMETHOXYCURCUMIN (inhibitor); Phenazone (inhibitor); 5-(4-Chlorophenyl)-4-p-tolylisothiazole (inhibitor); Acetic acid 2-hexylsulfanyl-phenyl ester (inhibitor); 4-amino-N-p-tolylbenzenesulfonamide (inhibitor); 2-Bromoacetyl Group (inhibitor); 2'-epi-guianin (inhibitor); 2-(1,1'-Biphenyl-4-Yl)Propanoic Acid (inhibitor); P-(2'-Iodo-5'-Thenoyl)Hydrotropic Acid (inhibitor); 5-(2-1H-indenyl)-1,3-benzodioxole (inhibitor); Protoporphyrin Ix Containing Co (inhibitor); (-)-3-O-acetylspectaline (inhibitor); 2-(3'-Ethyl-biphenyl-4-yl)-propionic acid (inhibitor); 5-(4-Methoxyphenyl)-4-p-tolylisothiazole (inhibitor); FR122047 (inhibitor); Acetic Acid Salicyloyl-Amino-Ester (inhibitor); 4-(4-Chlorophenyl)-5-p-tolyl-3H-1,2-dithiol-3-one (inhibitor); Arachidonic Acid (inhibitor); O-Acetylserine (inhibitor); 5-(4-Chlorophenyl)-4-(4-methoxyphenyl)isothiazole (inhibitor); 2-[4-(1H-Indol-5-yl)-phenyl]-propionic acid (inhibitor); N-(3-phenoxy-4-pyridinyl)propanesulfonamide (inhibitor); SC-560 (inhibitor); Acetic acid 2-pentylsulfanyl-phenyl ester (inhibitor); 2-(3'-Allyl-biphenyl-4-yl)-propionic acid (inhibitor); 2-(2-methoxyphenyl)-1H-indene (inhibitor); Acetic acid 2-hept-3-ynylsulfanyl-phenyl ester (inhibitor); 4-(4-Chlorophenyl)-5-p-tolylisothiazole (inhibitor); 4-(4-Chlorophenyl)-5-(4-methoxyphenyl)isothiazole (inhibitor); 1-(4-aminosulfonylphenyl)-2-(4-pyridyl)acetylene (inhibitor); 2-(2-Methylpropanoyl)-1,3,5-benzenetriol (inhibitor); IODOSUPROFEN (inhibitor); N-(3-phenoxypyridin-4-yl)methanesulfonamide (inhibitor); Acetic acid 2-heptylsulfanyl-phenyl ester (inhibitor); 4-amino-N-(2-chlorophenyl)benzenesulfonamide (inhibitor); 2-(3'-Vinyl-biphenyl-4-yl)-propionic acid (inhibitor); Prifelone (inhibitor); 2-(p-Methylsulfonylbenzoyl)furan (inhibitor); 4,5-Bis(4-chlorophenyl)isothiazole (inhibitor); N-(3-(phenylthio)pyridin-4-yl)methanesulfonamide (inhibitor); 2-(2,3,4-trimethoxyphenyl)-1H-indene (inhibitor); 4-amino-N-(4-chlorophenyl)benzenesulfonamide (inhibitor); 2-(N-(2-Ffuorophenyl)pyrrol-3-yl) acetic acid (inhibitor); Nitroflurbiprofen (modulator); 5-Methyl-3,4-diphenyl-isoxazole (inhibitor); N-(3-phenylamino-4-pyridinyl)methanesulfonamide (inhibitor); 5-Ethyl-3,4-diphenyl-isoxazole (inhibitor); 5-Phenyl-pentanoic acid benzyl-hydroxy-amide (inhibitor); 5-(4-Methoxyphenyl)-4-p-tolyl-1,2-selenazole (inhibitor); 2-(N-(2-fluorophenyl)pyrrol-2-yl) acetic acid (inhibitor)
Investigative: 5-(4-Chlorophenyl)-4-p-tolyl-1,2-selenazole (inhibitor); 3-(4-Methanesulfonyl-phenyl)-1-phenyl-propynone (inhibitor); 4-(4-Chlorophenyl)-5-p-tolyl-1,2-selenazole (inhibitor); (R)-2-(4-Isobutyl-phenyl)-N-phenyl-propionamide (inhibitor); N-(3-phenoxy-4-pyridinyl)ethanesulfonamide (inhibitor); Resveratrol Potassium3-Sulfate (inhibitor); 4,5-Bis(4-methoxyphenyl)-1,2-selenazole (inhibitor); (Z)-2'-des-methyl sulindac sulfide (inhibitor); 4,5-Bis(4-chlorophenyl)-1,2-selenazole (inhibitor); 4,5-Bis(4-methoxyphenyl)isothiazole (inhibitor); (11H-Dibenzo[b,e][1,4]dioxepin-8-yl)-acetic acid (inhibitor); N-(1H-indazol-5-yl)acetamide (inhibitor); 1-(4-(methylsulfonyl)phenyl)-3-phenylurea (inhibitor); (11H-Dibenzo[b,e][1,4]dioxepin-2-yl)-acetic acid (inhibitor); 1,2-dihydro-3-(2,3,4-trimethoxyphenyl)naphthalene (inhibitor); 4'-Methoxy-5,3'-dipropyl-biphenyl-2ol (inhibitor); Primary alcohol metabolite of celecoxib (inhibitor); 1-(4-(methylsulfonyl)phenyl)-3-p-tolylurea (inhibitor); Oxametacin (inhibitor); 2-(2-(2,6-dimethylphenylamino)phenyl)acetic acid (inhibitor); 1-(4-aminosulfonylphenyl)-2-(2-pyridyl)acetylene (inhibitor); 4,5-Bis(4-methoxyphenyl)-3H-1,2-dithiol-3-one (inhibitor); (11H-Dibenzo[b,e][1,4]dioxepin-7-yl)-acetic acid (inhibitor); 3 beta-O-acetyloleanolic acid (inhibitor); 2,4'-Dimethoxy-5,3'-di-(2-propenyl)-biphenyl (inhibitor); METHYLHONOKIOL (inhibitor); HONOKIOL (inhibitor); Resveratrol Potassium4,-Sulfate (inhibitor); 5-(2-Imidazol-1-yl-ethyl)-7,8-dihydro-quinoline (inhibitor); 2-Phenethyl-1,2-dihydro-indazol-3-one (inhibitor); Hyperforin (inhibitor); 2-Benzyl-1,2-dihydro-indazol-3-one (inhibitor); 2-(3-Phenyl-propyl)-1,2-dihydro-indazol-3-one (inhibitor); PHENIDONE (inhibitor); 5,3'-Dipropyl-biphenyl-2,4'-diol (inhibitor); 2-Phenyl-1,2-dihydro-indazol-3-one (inhibitor); 2-Furan-2-ylmethyl-1,2-dihydro-indazol-3-one (inhibitor); 2-Methyl-1,2-dihydro-indazol-3-one (inhibitor); 2-Naphthalen-2-ylmethyl-1,2-dihydro-indazol-3-one (inhibitor); RESORCINOL (inhibitor); Beta-D-Mannose (inhibitor); Beta-D-Glucose (inhibitor); CATECHIN (inhibitor); Heme (inhibitor); B-Octylglucoside (inhibitor); Alpha-D-Mannose (inhibitor)
